Factor: ZNF48 (zinc finger protein 48)
Organism: Homo sapiens
Source: GTRD 20.06 (part 3 of 4)
Method: at least one ChIP-seq meta-cluster of the factor in the promoter, -1000 to +100 bp from the transcription start site

Bound genes, continued:
BTNL12P, MRPL19, ENSG00000270344, CTDSPL, LOC124906712, BAZ2B, POLR3C, YPEL5, LIN52, AL158151.3, KANTR, TMEM117, SLBP, MOCOS, ENSG00000270419, SMARCA4, GRK4, ENSG00000246334, RGR, DIO1, NEK1, ENSG00000228737, LAMA3, GOLGA6A, TBX2,
RPS6KA1, RCBTB2, ENO1-AS1, ENSG00000235280, SPATA1, ENSG00000253320, DEPDC7, LINC01775, SIGMAR1, ST13, HELQ, ENSG00000267001, UMPS, AC010198.1, ENSG00000253477, TRIR, NIBAN3, SLC25A45, SMAD3-AS1, PRH2, AP001496.2, LAD1, AC242426.2, TPGS2, RNU6-323P,
ENSG00000215464, STAT6, MIR4470, TRIT1, PI4KB, LINC01278, AGO3, RNU6-2, KRI1, OSCP1, STX7, AP3B2, CXXC4, SRSF10, ENOSF1, MYSM1, VASN, NR0B2, ADCY9, CADM1, SCARB1, UBASH3B, ENHO, RPL7A, MIB1,
SSC4D, CTDNEP1, CDCA7, TAS1R1, PYCR1, CASC3, P4HB, GYG1, TXNL1, LINC01511, ATF2, ENSG00000283263, DEAF1, KIF20B, ZFAND2B, ENSG00000252211, GGA1, PALLD, PHPT1, CHAMP1, KLHL28, GAREM1, USP49, ZFHX3-AS1, TSC2,
GYG2, YY1, ENSG00000230530, MAGOH, SPATA6L, PORCN-DT, PRUNE2, C6orf120, INTS6, FZD4, MANSC1, PTGER1, C4orf46, SLC25A46, GALT, SMARCAL1, TMPRSS9, HYAL3, LOC124900372, PLK1, MIR2113HG, SPON2, GTF2A1-AS1, ENSG00000251131, ENSG00000226944,
DNAH14, PRKD3, HCFC1, EIF3D, ENSG00000224916, AGXT, VPS72, RANBP3, MBD1, ZNF691-DT, UBXN1, U2SURP-AS1, AL133396.2, XXYLT1, WNT2B, EPN2-AS1, SMAGP, ANKRD10, CD63-AS1, C18orf54, NUFIP2, LOC101928053, TTC41P, ZNF267, ZRANB3,
ZNF682, ODAD4, ENSG00000268061, ATE1, PRKN, ZCCHC17, ARV1, ENSG00000267986, AC018730.1, LINC02166, TBCD, DCBLD2, FAM21EP, CDKL4, LTO1, MIR3976HG, MIR132, ENSG00000273106, AC131235.3, MKS1, PRDM10, ENSG00000266865, CPAP, FLJ38576, MYOM1,
MPIG6B, PAPOLA, TSLIG2, SAMTOR, DLST, DHX34, ZNF16, AC004908.2, ENSG00000226803, MRPL53, RCHY1, PSMC4, HSPE1, DBNDD1, ENSG00000250299, DARS1-AS1, PTPRZ1, ESCO2, ENSG00000232504, LOC105372430, ENSG00000230647, SRGAP3, RNA5SP19, GATAD2B, ENSG00000224680,
EMG1-1, ATP5MC2, NABP1, PFDN1, POLE, ACP5, U2AF2, TMEM216, LINC00667, PPP1R3D, ZFP14, TTC1, TRMU, USP20, ENSG00000213160, ATG4B, ENSG00000278922, ENSG00000255835, TM2D1, SMC5, ETHE1, PREPL, UBR3, TTC7A, AC015967.1,
ZNF792, CISD2, TAF1C, PIH1D2, UBE2B, TMEM50B, ELOVL6, NOC2L, CXCL12, ENSG00000275468, AL352984.1, CACNA2D4, TRIM4, ZNF217, MTRR, RSRC2, CFAP65, SCNN1A, HMSD, FOXJ1, ORC2, ENSG00000228956, TMEM134, ENSG00000259923, HK2,
KTN1-AS1, HMGB1, DIP2A, TRGV7, CSGALNACT1, SNRPB2, ENSG00000176124, RNVU1-14, ENSG00000274874, ENSG00000228782, TNFRSF10A-DT, CCDC30, SLC2A10, ECHDC1, PTPRN, CDC25B, PPP3CC, AC009269.5, MKKS, SCN9A, SLC35D4, MISO1, AOPEP, AC126696.1, ZDHHC21,
GTF2IRD1, CD320, HUS1, CAPN12, MDH2, DSTN, DAGLA, AL133299.1, PCSK6, AC133919.2, TRIB3, DEF6, ANKRD28, AKAP7, TTI2, TET3, KATNAL2, SRRM3, LOC105371240, TTC21B, AKR7A2, GDF5, IMPACT, GLUD1P2, SHPRH,
LUC7L2, RPL5, TMCC2, RHOJ, ABR, DNAJB12, PVR, SNRPN, ARIH1, PLEKHG3, NDUFB9, PDK3, CA11, GSTO1, MIR3180-4, SLC30A4, NLGN2, TSLIG3B, SAE1, NRSN2, WAS, UBOX5, ENSG00000260170, ENSG00000277041, USP25,
SNORA78, DOCK8, ENSG00000176700, SEPHS1, PAPSS1, ENSG00000064489, KIFC3, PRH1, ENSG00000237753, PLPPR1, GMDS, ZNF485, IQCN, GCKR, ENSG00000253618, MRPS14, NMNAT1, RPS16, MXD1, ENSG00000235501, BCAT1, FGFR1, ENSG00000255968, THOC5, LRSAM1,
SRSF3, WDR25, PPP1R26, APOA2, RMDN1, ACADVL, ECI2, SULT2B1, TOR1AIP2, INIP, TANC1, SNHG20, RNF149, CCPG1, ANKS3, ZNF606, ENSG00000245261, SNHG10, DIRC3, EIF4ENIF1, FAIM, ZNF446, TRAPPC13, CMTM3, ITGA6,
ANAPC16, ZNF800, FAF2, NEIL2, UQCRC1, ENSG00000257800, ZNF579, FRG1BP, ENSG00000272086, COMMD4, LTBP1, ADAP1, ARID1B, ENSG00000238166, MRO, ENSG00000257808, SPOP, ARPC1B, HDAC7, ARHGAP33, FTO, ENSG00000268750, AKR1C4, SFI1, NIF3L1,
RNVU1-28, MIR7-3HG, AC092807.3, MAVS, EMSY-DT, MAGED1, LATS1, FKBP1B, ALG11, DNPH1, CCNE2, ENSG00000206417, POLR1H, ENSG00000239445, ENSG00000282278, THBS3, ENSG00000197536, AC110285.5, PRDX6, METTL8, LINC01465, FAM161A, ETFA, TRIM17, PTPN12,
SERPINB6, VSNL1, KPNA5, ZNF286B, AL135905.1, CAB39L, CCNT1, LINC02029, ATG7, AC004233.1, DPP4, XPO7, C2CD2, TSGA10, RPL6, NOXO1, MRPL13, NCAPH, ALG1, SDHAP1, THOC1, S100A11, EEIG2, HPF1, NBAS,
CFAP97P1, BLNK, HESX1, PTGR2, ENSG00000260213, TXNL4A, FBXL2, CHMP4B, FAM157A, LRRIQ3, ATXN1L, CNOT6L, CNIH1, TM4SF1-AS1, ZNF394, ENSG00000255921, G3BP1, ENSG00000261147, AC004597.1, PPAN, PHF21A, AP000892.1, TMEM267, PRR4, CHURC1,
TANGO6, ISM2, RNF166, MARCHF6, SRSF11, C2orf68, ENSG00000254842, MAP3K15, RAD9B, ZC3H15, SNX3, CAMK2B, AC139530.1, NOL3, PRSS12, MRPL45, NAGPA-AS1, PHF20, PHACTR4, ANXA5, SF3A2, ENSG00000265028, WAC, AL391262.1, ZNF696,
GCC2, ANKRD17, GTF2A2, LINC01843, UBR7, SAMD4B, TFEB, SVIL, TCTN1, ENSG00000227110, ENSG00000259827, ANXA3, ZNF692-DT, LINC02268, DTX4, ENSG00000223799, SNORD54, ENSG00000229167, PSMA6, LDLR, PATZ1, AC087239.1, ZNF252P, ZNF367, UBTD1,
CLPB, GSTM3, NSA2, ARHGEF2, MARK4, ENSG00000198948, WWOX, B4GALT1, ACTR3C, H4C1, BOD1L1, AC007029.1, PON1, EXTL3, BCAP29, ENSG00000229068, MIR4665, SLC38A9, AC092675.2, KLHDC2, SLC35F2, PLA2G4C, TRIM62, ENSG00000253917, GLIS2-AS1,
ENSG00000228933, NCOA2, AC010654.1, TYW3, RRAGA, GPR155, PABIR2, KAT2A, P3H4, NOX5, LINC02193, NFIX, AC083880.1, H2AC20, DLAT, NELFCD, MAP2K6, IMMP1L, ENSG00000231566, ENSG00000225407, PRKD2, NAA30, ARID2, EI24, DEPDC5,
UBE2I, RBPJ, VPS37D, DLC1, PKD1P2, PDE2A, EMBP1, GDE1, NDRG2, CCNB2, ARMH1, ZNF324, ENSG00000196826, FGD4, SLC25A39, ICAM5, PITHD1, AC105137.2, Z99572.1, ACSM2B, NUTM1, POM121C, NCAPG, UCHL3, AL022157.1,
TBXA2R, INSR, NCOA7, SEC11A, ENSG00000261427, NDUFAF3, ENSG00000200084, SPRYD4, ZBTB43, RNF2, LSM11, ENSG00000259687, ENSG00000244153, NFU1, TMEM167A, ZNF775, AP001432.1, LNC-LBCS, IQSEC1, SYNJ1, ADRM1, MARCHF10, KAT2B, SEC24D, AC104662.2,
AMMECR1L, ENSG00000229498, ATP2A2, NT5C3A, ZC2HC1C, STK25, COMMD9, MIR4512, ZC3H14, PKM, ZNF623, SBNO1, ATAD3A, ADPRM, PEX3, SCG2, RPL22L1, ENSG00000236200, SVIL-AS1, AC079414.3, SH3RF2, RPP40, MANBA, BTN2A3P, CUX1,
CNNM2, GATC, ZNF19, NLGN4Y, ZDHHC11, DLEU2, DCTN5, BUD13-DT, TMEM232, MAEL, TSPAN9, RBM47, EIF1B, CD274, PYROXD1, CHIT1, ENSG00000238150, PTPN11, TMEM8B, SLC39A5, TNS2, CBLL1, CTPS2, JTB, GRSF1,
AC078880.1, FRG1-DT, NFAT5, HNRNPA1, VAPA, ST3GAL1, SOCS6, LIPE, FPGT, ENSG00000272192, SSRP1, TRIOBP, GPR108, AARSD1, SUMF2, EXT2, ENSG00000269038, MIR181A2HG, AL353708.1, CMPK1, TRPM7, TBL3, AIMP2, NXPH4, APP-DT,
GEN1, EIF4H, ENSG00000267751, SOWAHC, ENSG00000227398, ENSG00000248092, ZNF708, FBXW2, TBC1D31, FOXA3, ETNK1, VIRMA-DT, NOAZFP, ECSIT, PIP4K2C, H1-4, AC016738.1, DNAJA2-DT, RFESD, GPR157, LSR, DENND11, NUDT19P5, ANKRD26, ENSG00000270876,
ENSG00000274605, AHR, EFHB, RNVU1-7, TPK1, ENSG00000265257, TDP2, RBM6, DUT, LINC02971, NEK5, NAA20, PARN, ENSG00000245910, AVEN, STC2, LSM2, CCDC122, ENSG00000240429, IKBKG, AP1AR, CDKN1A, PRMT9, PKIB, ABHD1,
L3MBTL1, ELOVL2-AS1, ZNF337, CYP4F3, TJP1, ENSG00000224807, FOCAD-AS1, MGAT2, MRPL38, PIGX, BACC1, PARPBP, SEC24B-AS1, AKAP1, HSPA1B, DOCK7, BOK, ARHGAP27, ZNF273, RNF138, MIR4500HG, MYEOV, G2E3, LINC02356, PRKAG1,
TBP, METTL2B, ENSG00000247699, NPC2, ENSG00000215878, CCDC34, ACADSB, MARF1, ACAD10, BAZ1A-AS1, RLIG1, ZNF57, ELK4, ZKSCAN3, TMEM268, TTC19, ENSG00000266202, R3HDM1, MRPL24, MICOS13, ARHGAP18, WIPI1, KDM7A, CANX, AC026191.1,
SCRN3, FZD8, ERCC6, ELANE, THOC3, BSX, FAF1, MTR, MTFR1L, ASTE1, AC118553.1, AL137009.1, SMPD3, ENSG00000244619, PALM3, CYP4V2, NSMCE1-DT, RNF213-AS1, MYDGF, CLN5, BMI1, METTL18, PHLDA1, NOD1, ENSG00000233509,
S100A1, REX1BD, ASAP2, SIGIRR, SERINC1, ZW10, FBXO22, ATF1, PPP6C, STRN, PACSIN2, HSF4, LOC124904613, ABCC5, ZNF516-AS1, BRWD1, PSMD5, GRHPR, PIM2, LEMD2, CCDC159, SDHC, ZFY, SMARCA1, ENSG00000258924,
RFK, PIAS2, FMO5, LOC729732, ACTB, MSRA, INPP1, CD7, ZNRF1, CKLF-CMTM1, TMEM266, RHOT2, ENSG00000258082, ZNF136, IMPDH2, LYPLAL1, MASP1, IDS, VIL1, AMBP, BTBD18, DNAJB1, SLC2A3, DTD2, NOM1,
TEX38, BLOC1S5-TXNDC5, ANO7, ABHD13, LAMC1, PARP9, ATP6V1G2-DDX39B, AC080013.5, CBLC, AC016027.1, STX8, RMDN2, ENSG00000218586, P3H2, ZSCAN5A, CCDC124, STARD10, XRCC4, LINC01116, NKIRAS2, CNTNAP5, RPRM, INTS14, ATAD1, ACSL6,
MAP3K3, KATNAL1, AAGAB, SLC13A5, ZNF174, RAB3D, NECAB2, ENSG00000237580, AUP1, RASL10B, CA14, WDFY2, NUTF2, EIF3M, KLHL21, DSP-AS1, RFX5, HARBI1, TSPAN10, CDC37L1-DT, ZBTB17, ENSG00000224897, SMARCC2, FARSA, AL357078.1,
LOC101929566, CFAP43, BRSK1, PPP2CB, AL162274.1, AACS, ALDOA, ENSG00000255513, NPAS2, ZNF664, NR4A1, ENSG00000226242, ZNF362, SERTAD3-AS1, AC010719.1, AC100778.1, ITSN1, SLC35A3, MTHFD2L, PXK, USP30, CSTF3-DT, FAHD2A, NOCT, MBTPS1,
LOC105274304, HSPB6, PDIA5, KCNG3, PPP1CC, DIAPH3, DUSP19, PTMA, EOGT, NPR3, PPP4R3A, LANCL1, ZC2HC1A, ZNF7, LOC100506235, SS18L1, EGR2, ENSG00000280893, SMIM13, DHPS, DRAM2, DCAF7, MROCKI, SH3TC1, TDP1,
SFXN5, AP003119.3, EDF1, PITPNM3, ENSG00000224441, ACSS2, ENSG00000213310, PIGH, ENSG00000236677, ENSG00000224616, SLC25A53, CTSC, ZNF32, MICU2, ERF, NF2, VARS1, NECAP2, USP2, PEX5L, ZNF83, LSM7, RBM33-DT, TM4SF19-AS1, AC007834.1,
RASSF8, AL596094.1, SUPT6H, AL132801.1, MELK, ADAMTS4, SRD5A3-AS1, SNTA1, ID2, AKR1B15, ROR1, RHEX, CLUL1, RNU1-1, FAM228B, FAAH2, SAYSD1, ZNF426, TFAP4, SETD3, C1orf198, MLLT1, HEXD, ZNF354B, ENSG00000248121,
TEF, PLXND1, MTX2, ZNF852, RGS14, OLA1, CHMP4A, APH1B, CACNB1, RRP1, ENSG00000260892, THAP8, MARCHF3, NCOA5, GRM2, ZC3H13, C1GALT1C1L, BKGD, AZIN1, TRIM23, AC007679.1, ENSG00000235151, LHFPL4, MAT2B, AL356859.1,
GORASP1, SPECC1, DUS2, PDCD1, MAPK12, PDLIM2, TTC24, XPO5, GNB1-DT, RTKN, DAPK2, PFKM, RPS2, TSLIG3C, ENSG00000244627, CWC25, SERINC4, TTC23, NAA50, PRPF3, CFAP46, KATNA1, GPR199P, QDPR, LSM8,
ARHGAP28, AP5M1, FARS2, ENSG00000269961, FANCD2, NEK4, HCCS-DT, GNPTAB, ZNF516, CHML, RELL1, NDRG1, MOCS2, INTS12, EPM2A, CACTIN, ADSS1, MTF2, ZNF321P, MAN1A1, LRRIQ1, EPB41, CDKN3, CNNM3, GMPPA,
IFI30, S100A14, AC026202.2, ALKAL2, ST6GAL1, STAG3L3, ENSG00000272994, L3MBTL2, PSMA2, NCOA6, MCM8, BRAP, GPHA2, SCNN1D, MRPL28, RRM2B, FOXN2, RGCC, ZSCAN9, H3C5P, GEMIN6, AC012676.3, BTBD1, AC005786.2, CATSPERD,
RNASEH1-DT, PER1, ENSG00000256206, SP5, COQ8A, ZBTB33, KDM4C, PATJ, MORN5, REEP5, GCDH, AL355870.1, RN7SL832P, BCLAF1, ENSG00000250622, CCZ1B, ELF1, ZNF84, ENSG00000230185, H1-10, TMEM45A, EPB41L5, AL353708.3, ZNF511, ENSG00000261553,
ZFP30, FLVCR1, ENSG00000214646, ARHGAP29-AS1, ENSG00000272969, MTA2, COMMD8, AC087392.5, RBSN, ENSG00000279884, CLK3, DOK4, CYFIP2, MIR3131, FOXO3, BECN1, HHATL, SEC14L1, CTNNA1-AS1, SNORD34, SAR1A, AL158152.2, PRANCR, JMJD4, ENSG00000257545,
HSPA13, L3HYPDH, COX18, AP3M2, MAPKBP1, AL160291.1, TP53INP1, DENND6A, VANGL2, EBAG9, BRAF, SPMIP4, GPR6, ARHGEF18, CRYZL2P-SEC16B, CORO1B, AC103843.1, EPG5, CAGE1, ALG1L9P, SLC44A2, GLUD1P3, CNKSR3, OGT, TTC23L-AS1,
NDUFV2, ENSG00000120709, ENSG00000225329, ENSG00000259363, SPC25, ENO3, NBN, ENSG00000251161, SMG1P5, MERTK, RPL28, SNHG16, ZNG1B, PTGFRN, ENSG00000283201, HS3ST3B1, KLC2, ARHGEF39, HEATR6, ZBTB39, RPS21, ENSG00000269749, VARS2, EMC4, ENSG00000216412,
EFEMP2, ARX, RBX1, FAM50B, ANPEP, PLEKHH1, SLC12A9, ZNF407, SATB2-AS1, NCKIPSD, APOL2, NLRC5, MRPL52, YME1L1, ZNF138, NFIA-AS2, ZNF12, MAML1, RN7SL346P, DLL1, CDK6, LINC01572, SRARP, OAZ3, ZNF878,
BET1L, RPRD1B, GPN3, AL117379.1, EEF2, TEAD1, AC068724.1, BMP6, ZNF484, PEMT, HJURP, FITM2, MIR3193, LINC02762, WTIP, XPC, METTL1, DYNLRB2, RING1, AJ009632.2, EMC7, ZNF205, COG4, CSTF3, MIR4505,
ENSG00000263934, SOD2, CASZ1, ENSG00000277427, H3-3A, KTN1, ITGB1, TUBB2A, AP001107.2, ASPA, ENSG00000272741, ARRB1, CDKN1B, ENSG00000246560, SMPD1, CEP250, CTSA, CFAP410, VPS37B, NONO, ENSG00000214826, CARD19, SPART-AS1, AL138966.2, RNF6,
MGST1, HNRNPL, TGFA, ATG16L2, ATP13A3, ZBTB9, FBXO48, SCLY, MECOM, LRP2BP, PPFIA3, CHST3, RPL15, RPP38-DT, FNTB, DHX33, ARHGEF40, C1RL, BIRC5, C8orf82, ENSG00000264300, AC145285.3, PLSCR4, ZNF629, TATDN1,
METTL2A, ADAT1, CHORDC1, AL355803.1, TOX, SHLD2, ZMAT1, RAB35, MED27, NSUN6, PELP1-DT, LINC01354, CILK1, ENSG00000259066, TEX9, ZEB1, RN7SL3, DPYSL3, CSGALNACT2-DT, ENSG00000216657, ENSG00000235013, NUAK2, HDAC5, RNF20, TERF2,
PGBD1, DOT1L, SPCS3, VPS39, SMG7-AS1, FBH1, WRNIP1, VIRMA, AXL, OGFOD3, NT5DC1, PXMP2, SNORD33, ID2-AS1, CBX2, IRF2BP1, GIN1, ENSG00000279865, MBD6, HS6ST3, DCAF8, LSM1, LMCD1, NPHP1, AC015795.1,
KEAP1, MRPL51, RILPL1, RAD50, HSD11B1L, KLHL31, UBR4, FASTKD4, TWSG1-DT, ERCC6L2-AS1, RPS3, DDX55, ENSG00000229715, TRAPPC1, BOLA1, HLA-A, FLVCR2, NKIRAS1, SF3A3, PTGES3L-AARSD1, FICD, LINC02569, POTEF, PDCD6IP, WDR93,
ZNF566, POFUT2, MYO7A, DUSP7, BORCS5, ENSG00000280530, DCLRE1A, AC005288.1, DOCK7-DT, NGRN, SLC25A10, SOX13, SENP3, QRSL1P3, TUB, ERAP1, SNAPC4, AC073508.3, SYP, TRIM47, CDC16, TMPPE, TMEM184C, STXBP3, CRYBB2P1,
ZSWIM1, BICRA, MEMO1P4, ARHGAP25, VAMP3, FKBP4, NOTUM, ENSG00000264575, PNO1, TRMT6, ST8SIA1, ENSG00000269110, TAF9B, CYB5B, UGT2A3, NBPF1, MED9, CAD, ENSG00000272693, TRIM40, SNX29, CCDC6, TNFRSF19, GNPTG, ENSG00000230695,
CCN2, AC022364.1, CCDC150, CKLF, LINC02897, YIPF1, PCGF6, AC112907.1, TUBGCP3, TFIP11-DT, LOC102723324, ENSG00000283590, SPART, HERPUD2-AS1, TMEM59L, ITPRIPL2, ERI1, ACLY, ENSG00000282996, PMS2, SPAG4, TWF1, SCFD1, DNAAF11, TAF4B,
OPRM1, MIR153-1, BCKDK, CCDC92B, ZNF20, SMUG1, SNX30, ERG28, TFR2, ENSG00000245904, FO704657.1, DDX52, CATSPER2P1, RAB11FIP3, ATP5MF, MT1X, NXF1, FUT5, YBX1, BCL6B, ENSG00000263212, SDE2, CELSR1, CES2, HTD2,
FOXL1, PSMB3, MTRES1, ZFP69B, RIT1, ENSG00000223813, HOXA13, ENSG00000233639, TRADD, CDCA5, FAAP20, ZNF28, SLC12A1, TSTD2, RPTOR, PCBD2, ANKRD31, MTERF3, MIPOL1, NUBP2, DICER1-AS1, LMTK3, NSG2, RNF14, CEP57L1,
LINC02722, DNAJA3, ENSG00000240006, ENSG00000228175, PPP1R3C, ENSG00000154874, COX5B, METTL22, UBAP2L, AP2B1, OTUD1, ENSG00000258813, CEBPD, EME2, SCRT1, INPP5K, MTFP1, LACTB, NUP88, ENSG00000223791, FZD5, PPP4C, DOCK4, PHF19, TENT4B,
ZNF26, NKAPP1, TGOLN2, DENND5B-AS1, AC083843.2, MTCP1, COPS6, PTPRH, LOC124904890, GADD45A, NPPB, SIAH2, BRD2, RNU6-7, GNL3, ENSG00000267750, TMEM177, MRPL10, AC024575.1, DNAAF10, CRCP, HDAC9, CS, PSIP1, ENSG00000251569,
LINC02709, CYP27A1, ONECUT1, TMEM200A, DDB1, CABIN1, BMP1, KLHL18, RBM15, PRKRIP1, PARL, INTS6-AS1, SHH, FERMT1, ELP1, CRYL1, PLOD3, ZNF724, CDKL5, HEATR1, GAB2, Y_RNA, ENSG00000254779, RADIL, SEMA4B,
PREX1, RNASET2, CFAP68, JDP2, LRCH3, ALCAM, RP9, AC009126.1, TBC1D8, NFIA, AATF, SEMA7A, PDE4DIP, AC132872.1, KHSRP, HMBOX1, SCN1A, GORAB, HRCT1, MIR6508, LINC02593, ZHX3, ENSG00000260057, NPHP3-AS1, MADCAM1,
LYZ, RRP15, RMI2, CSDE1, SENP6, DBF4B, CHRAC1, TAX1BP1-AS1, CCNY, SLC16A1, SYT1, ZNF212, KIAA1328, USP40, USP32, VDAC2, CDIPT, AL158835.2, FA2H, LRWD1, ELOVL1, ENSG00000224321, UBR1, LZTR1, LINC03065,
ACTG1, CLU, NES, AC091045.1, RPL12, MFAP3, GOLGA7, PKN3, ZEB1-AS1, ENSG00000248993, ENSG00000265451, RRM1, ENSG00000236527, DCP1B, COG3, VRK3, ENSG00000253669, GPRC5A, ZC3H12D, RTN4, DDO, WDR70, HSF2BP, AL138831.2, DCPH1,
LOC107986277, RTN4IP1, GON7, C22orf39, HNRNPDL, SLC1A5, ENSG00000245281, ENSG00000172014, NECTIN2, PAPSS2, SLC4A1AP, NKAPD1, HLA-DMA, FBXO31, ACOT8, ENSG00000256028, PEX11A, UBE2Q2P7, FAN1, AL357314.1, ZNF195, ENSG00000231187, TAF4, SLC25A23, ENSG00000262481,
CNTNAP3C, SORL1, SMIM14-DT, AC022201.2, SEC11C, ENSG00000179082, DDX21, COP1, ATXN2, SLC25A4, FASTKD3, KIAA0825, LRRC58, KRTDAP, AL592494.2, FAM86B1, ENSG00000254027, RAB9A, RAG2, TMED6, PTK2, CSTB, ZNF564, ZNF614, PRKAB1,
DCAKD, FLRT3, DCUN1D2, AMER3, MON2-AS1, TMBIM6, GNL2, NECAB3, RNPS1, TDRD10, TM9SF4, ENSG00000256950, ILK, ENSG00000237854, VSTM2A, FBXL4, CASC11, SLC39A10, UBAC1, LIPT2, SNORD15A, ZNRF2, ZNF827, CCDC57, PROCA1,
THSD4, PXT1, ENSG00000234494, ALDH3A1, RN7SKP92, NXPH1, ZNF385A, MCL1, PSMG3-AS1, CCT5, ERCC8, ZNF510, PPP1R15B, WRAP73, MTG1, DAO, ISOC1, EMX1, PSCA, ENSG00000255872, COX20, BORCS8, RPSAP31, LRRD1, RHCE,
ACADM, H2AC7, PSME3IP1, ADGRA3, ITFG2-AS1, TMX4, H2BC12, PKD2, HMOX2, AC078909.1, YKT6, TRMT61B, VPS54, TAF2, ERN2, ASPH, KIAA1217, SNHG12, HOXC-AS1, TCF7, PON2, GPKOW, APPL1, MGAT5, IPO4,
AC084125.1, RFC4, CD24, POLR2K, SRSF7, DNAJB13, ENSG00000124593, AC092944.1, MME, RBM15B, ZBED3-AS1, VPS13A, NCBP3, PPP1R2, ZNF625, ENSG00000178882, GPER1, RGS2, ENSG00000251583, SNRPE, WDR1, ZNF892, ST3GAL5, AMACR, SLC7A2,
UBE2R2, NR3C1, ENSG00000259275, PTPN9, FAAH, ENSG00000224786, CGN, HPS1, ZZEF1, SLC71A2, GALNT18, ZC3HAV1L, TAFA2, MTG2, GPANK1, STX1B, MLLT10, RNU6-874P, RERE, H2AX, ARK2N, DENND5B, SBK2, SNX10-AS1, TRIM25,
SLC30A6, ABHD17B, VTN, AC116036.2, ENSG00000225511, ZNF408, ARHGAP17, UBA2, UBE2I-AS1, TNRC6A, SLC35F1, R3HDML, PURA, KCTD6, NOP58, LINC02372, ENSG00000282199, MAN1A2, TOMM20L, POLM, NEO1, EDRF1, ALKBH1, TRGV5P, PHYH,
ARAF, MYORG, NDUFA6-DT, AGK-DT, TOGARAM2, LINC02615, KPNA1, ENSG00000259060, C1orf53, NAGPA, AP001412.1, TP53RK, ZNF582-DT, RAB28, SENP1, TTPAL, GRAMD1A, NORAD, WSCD1, AGT, STK32C, MRPS33, DCAF5, GTF3C6, ZNF25,
CCNDBP1, GDF15, SREBF1, SELENOOLP, MYCBP2, GCFC2, MTCH1, ENSG00000256969, NBPF9, COG7, PPCS, PDE8A, TGS1, MTAP, AC106028.2, EIF6, PKD1, SLC50A1, ENSG00000279114, SPECC1L-ADORA2A, SLC24A1, ASB9, ENSG00000276538, NUB1, NAF1,
HERC6, HIF1A-AS3, SNRNP200, RTKN2, LGMN, DAG1, ZNF181, AL139035.1, CRTC1, HEMK1, ABCC6P2, ACACA, CBLN3, MYO1B-AS1, ARHGAP12, ENSG00000267110, AC078802.1, PORCN, GLG1, CDC42EP1, ZNF786, EXOC3L4, AL392172.1, TLCD3B, TRIAP1,
SCARA3, RNFT1, MTCH2, COPRS, ZNF600, AC104521.1, MAGI2, AMPD3, URB2, ASXL1, ZKSCAN8, GET4, WASHC2A, ZNF808, PLA2G12B, NFIB, NENF, TAF6L, AL596087.3, FXYD5, FAABTP, ATP6V1E2, AC087623.2, STMN3, TOB1-AS1,
MCM3AP, BZW1-AS1, NSD2, SPSB3, CBX4, PEX19, WRAP53, ZNF441, YIPF4, ENSG00000282682, CPEB3, CA5A, CCND1, CAPZB, UBQLN2, MLST8, DDX51, SMC6, AMOTL2, RRN3, ZNF180, LINC00479, MFSD1, ABHD14A, GLRX2,
ZFHX2, SDR39U1, RPLP0P2, COLCA1, TRUB1, LINC03048, KRAS, NMNAT3, ENSG00000261220, JSRP1, FKTN-AS1, KIF3B, CNNM4, ENSG00000274430, ANAPC7, CNIH3, CZIB, HSD17B1-AS1, MIR7977, DCAF13, TAF6, SNHG19, RAP2C-AS1, MOCS2-DT, GTF2I,
ALDH5A1, SLC25A5-AS1, ENSG00000205360, ENSG00000259522, GSTA4, HCG20, ENSG00000226954, SETD9, PAIP1, WDR43, C6orf62, BTBD2, FGFR1OP2, EIF3G, ENSG00000259900, EIF3B, AURKAIP1, STX3, TATDN3, ADSL, ENSG00000279901, ZSCAN26, RILP, CBLB, ARL13B,
INHA, DUSP10, MED15, MPZL1, STAT4, TGIF1, MLX, SLC25A15, ARL6IP1, CDC42EP4, PPP2R2A, DNAJC9-AS1, MYB, DAXX, WDR55, DISP2, HCG15, N4BP2L1, DRC4, NEMP2, ENSG00000245112, WDCP, AC100835.1, SEC14L2, FBXO28,
CHKA, CCDC144CP, ENSG00000272933, STK11IP, ZNF112, ALG8, CHURC1-FNTB, FIBP, SECISBP2L, NGDN, TMEM42, DHRS4, BAG3, ZHX1, ENSG00000272162, ENSG00000260526, PITPNA-AS1, CPOX, AHCY, LOC105371430, LYRM1, LRPAP1, MRPS16, XTBD1, CYB561D2,
FAM13C, SKAP2, COPS7A, GPATCH2L, AKAP17A, KIF15, ANKS6, PBRM1, AL390195.1, EPCIP-AS1, JADE1, PPIAP68, ARRDC3-AS1, RANBP3-DT, PLEKHG4, COG2, ENSG00000266824, GABBR2, HIP1R, DNAJC24, HS3ST2, EDRF1-DT, ENSG00000280331, COL4A3, ADCY7,
RFC2, MBD2, ANKRD36, FH, RBM27, E2F6, ALKBH2, ZC4H2, HSD17B12, APC2, SHBG, SLC38A12, FBXO34, AIMP1, RBBP8, APLF, GPR39, STK4, SKIC2, ADAT2, ASGR2, SEMA3A, DNAJC7, LOC105369306, ZNF264,
PKDCC, C9orf85, SNX1, PANK2, ZNF48, ARFIP2, COL22A1, PLK4, EPHX1, CEBPA-DT, FER1L4, TSPEAR-AS1, AL031665.2, CARS1, E2F5, ENSG00000229582, PPP1R11, OSTM1, RIN2, ENSG00000243243, IST1, KRT10, GATAD2A, IKZF3, FKBP7,
ACY3, LPCAT2, TDRD7, EARS2, SLC12A2-DT, RSBN1, RIC8B, ENSG00000165121, EFHC1, CIAO1, ENSG00000260411, STAU1, NUDT16-DT, TNRC6B, IL1R1, SNORD32A, POLL, ZNF420, H4C11, POLR2I, CSRP1, DHFR2, METTL21A, AC073283.2, WDR35,
STXBP5-AS1, TMTC1, MAU2, NAT9, ARHGEF37, ENSG00000271380, MYO9A, CDYL-AS1, DNAJC19, DISC1, ZYG11B, SIKE1, KCTD2, CAT, GTF2IP12, EXOC3L1, AL731577.2, ZSCAN20, ACOT13, LYAR, DCP2, ICAM3, CDCA8, MEIS2, ENSG00000272104,
FZD9, RPS26, ENSG00000234816, MCF2L, TTF2, GPR137, FRS2, FKBP1A, PFN4, KCTD18, SRP19, ENSG00000239985, ENSG00000251685, AGGF1, FHIP1A, TAX1BP1, TESMIN, TMEM79, EXOC7, PDIK1L, PAXIP1-DT, TRAF1, RABL2B, INSIG2, SLC5A6,
EXT1, CCDC68, DPH5-DT, ENSG00000256925, TGM2, RRP1B, PHB1, AK2, NOP56, SSH2, SLC30A6-DT, LONRF1, UQCRH, AFDN, MAF, RALGAPA1P1, CEP164, MSRB2, APLP2, MAGOH-DT, OTOP2, ENSG00000223745, LGALS8, ANKAR, AL160313.1,
CORO1A, MCAM, LARP4, RBM18, PALS1, KDM7A-DT, INTS3, RBFA, PCYOX1L, DTYMK, U8, ELOVL2, ENSG00000227014, CACNB3, AC064807.3, MARK3, OTUD6B, AC116351.2, PTDSS2, ZNF282, MIR4727, AXIN1, LINC01600, AL136376.1, ZDHHC3,
BHMT, ZNF77, TMEM223, SIX5, GSTCD, FRMD8, ENSG00000105889, STUM, SNORD13, PSMC2, SMIM26, DNPEP, CYREN, ENSG00000248925, SYCP2, ITLN2, CDC25C, MPPE1, SLC66A3, PRLR, GNG10, PIERCE2, PHB2, H2AC17, PHOSPHO2,
CUL5, ZMYM4, AL033528.2, COCH, SNHG7, ENSG00000281348, SS18, SPIRE2, TK1, MTX1, MAPK9, DPH6-DT, TTC14-DT, F2, CAMKMT, FOS, RPL32, AC025165.4, PRKAA2, SLC25A1, PPP1R9B, KCTD21-AS1, MSTO1, AC119427.1, CEP41
